Tissue factor pathway inhibitor (TFPI)
Therapeutic Target Database, clinical trial target

Gene: TFPI
Synonyms: TFPI1; Lipoprotein-associated coagulation inhibitor; LACI; Extrinsic pathway inhibitor; EPI
Function: It possesses an antithrombotic action and also the ability to associate with lipoproteins in plasma. Inhibits factor X (X(a)) directly and, in a Xa-dependent way, inhibits VIIa/tissue factor activity, presumably by forming a quaternary Xa/LACI/VIIa/TF complex.

Drugs by highest clinical status
Phase 3: Tifacogin (inhibitor); PF-06741086; Concizumab
Phase 1: NN-7415 (modulator); BAX-499 (inhibitor)
